Organism: Candida parapsilosis CDC317
Source: Gene Ontology annotations
Aspect: biological process
Evidence codes: IEA electronic annotation

Genes annotated directly (2):
- SSK2 (mitogen-activated protein kinase kinase kinase): acts upstream of or within, IEA
- HOG1 (mitogen-activated protein kinase): acts upstream of or within, IEA

GO term: p38MAPK cascade
A MAPK cascade containing at least the p38MAPK (MAPK14) MAP kinase, or Hog1 in yeast. It starts with the activation of a MAP3K, and the consecutive activation of a MPK2K and of p38MAPK. The cascade can also contain an additional tier: the upstream MAP4K. The kinases in each tier phosphorylate and activate the kinases in the downstream tier. The p38MAPK cascade is activated by stress signals, including hyperosmolarity, as well as by G protein-coupled receptors, growth factors, and cytokines, and results in cellular responses such as cell proliferation, cell differentiation, apoptosis and inflammation.
Identifier: GO:0038066
Synonyms: p38 cascade; p38 MAPK cascade
Parent terms: is a MAPK cascade
